Relations of Homo sapiens ZNF540 in curated interaction databases, through Pathway Commons

ZNF540 interacts with ARHGAP24 (BioGRID) [PMID 36168627]; SLC16A11 (IntAct) [PMID 28666119].